# JRK (Jrk helix-turn-helix protein)

Organism: Homo sapiens
Source: ChEA3, ARCHS4 co-expression library
Content: the 300 genes whose expression follows the factor's most closely across public RNA-seq samples

Co-expressed genes (300):
KMT2D, POLE, GCN1, POLR1A, PRRC2A, NEURL4, PRRC2B, DDX11, TRRAP, HCFC1, SCRIB, CAD, INCENP, URB1, ILF3, HERC2, INTS1, MAZ, GIGYF1, RECQL4, SRCAP, HUWE1, ACIN1, PRPF8, CPSF1,
BLTP2, PIEZO1, FOXK1, CHD4, UBR4, SRRM2, PCNX3, NSD2, TONSL, ZC3H7B, PCBP2, TNRC18, NPLOC4, SMG5, KDM5C, PKD1P1, PRKDC, RPTOR, ZNF512B, INPPL1, TSSK5P, U2AF2, MPRIP, FBXL19, RAI1,
CCDC85C, TICRR, SYMPK, HNRNPL, NOP9, KMT2B, FUS, UPF1, NUP210, UBTF, SUGP2, WASH5P, GOLGA2P7, SF3B3, SNRNP200, SBF1, EEF2, PRR12, SEC16A, CLUH, INTS3, PLCG1, TAOK2, TRIO, LARP1,
HNRNPU, ANKRD52, CAPN15, DAZAP1, MICAL3, GTF3C1, LENG8, NCAPD2, SMG1, LMNB2, HNRNPUL1, IGHD1-1, IGHD1-14, IGHD1-20, IGHD1-26, IGHD1-7, IGHD1OR15-1A, IGHD1OR15-1B, IGHD2-21, IGHD4-11, IGHD4-17, IGHD4-23, IGHD4-4, IGHD4OR15-4A, IGHD4OR15-4B,
IGHD5-12, IGHD5-18, IGHD5-24, IGHD5-5, IGHD5OR15-5A, IGHD5OR15-5B, IGHD6-13, IGHD6-19, IGHD6-25, IGHD6-6, IGHD7-27, IGHVIII-22-2, TRBD1, TRDD1, TRDD2, TRDD3, NMTRS-TGA3-1, TRIM60P10Y, ELOCP4, PPP1R9B, PDPR, SREBF2, ELOCP13, IGHD3OR15-3A, IGHD3OR15-3B,
KRTAP5-14P, TSPY21P, MYBBP1A, CPSF7, ZNF646, NUMA1, CIC, GTPBP2, LIMD1, TSPY16P, TNPO2, TCF20, IGHD2OR15-2A, IGHD2OR15-2B, MTA2, DDX17, TRIM28, LMNB1, ELOCP9, MTND3P3, MTA1, CDY8P, NUFIP2, CREBZF, KIFC1,
ZFP41, MDN1, MAVS, CHD3, YWHAEP2, SP1, NACC1, DIDO1, CCAR2, ESPL1, ZNF598, GTF2I, DDB1, SFPQ, SUPT6H, DUXAP9, NR2C2, AFAP1L1, ATXN7L3, SNRNP70, EIF4G1, ANAPC2, MTCL2, MTND3P20, RBM15,
ARFGAP1, CSPG4P11, ZSWIM8, BAG6, BRD9, ASXL1, PRPF19, ZNF609, MLLT6, MDC1, DHX37, HIRA, PLEC, UBR5, HDGF, GANAB, SSRP1, RCC2, SETD1A, IGKV2D-36, SLC4A2, POM121, MYO19, RANGAP1, VARS1,
SZT2, CABIN1, FOXM1, TCF3, PBX2, WDR90, PPP6R1, ELOCP10, ELOCP34, PIP5K1A, SMCR8, LSM14B, USP19, IQGAP3, GNG5, EIF3B, ZBTB45P1, NSD1, ANKRD11, DNM2, DYNC1H1, SETD5, NCOR2, AKT1, RAVER1,
STRN4, GSE1, KPNB1, SF1, KHDC4, MROH1, ATXN2L, RNF169, BRD2, ACACA, CRIPTOP1, MOGS, POLR2J3, SLC7A1, CCNF, CICP14, DDX39B, ANAPC1, FANCA, RNF40, SEPTIN9, ABL1, NSUN5P1, CSPG4P10, PDCD11,
CNOT1, PTPRS, XPO1, NUP205, REPIN1, CRAMP1, CDK12, CENPB, POLD1, TRIM56, USP9YP24, ERF, LZTS2, AGO2, BRK1P2, ZNF629, NOL6, SPEN, ANKLE2, STK11, NELFB, DGCR8, SGSM2, MTOR, IGHVII-67-1,
SNAPC4, PRKCSH, BOP1, PLEKHG4, POLG, SLC19A1, POGZ, DUS1L, PFAS, SLC35E2B, NBPF1, PHRF1, SMAD6, NUP153, ATP6V1G1, TRAF7, UGGT1, LDB1, SRP14, HECTD4, EDC4, FOXK2, CBX2, ARID1A, SENP3
